# NONMMUG003798

Organism: Mus musculus
Source: miEAA, NPInter mature

microRNAs (2):
mmu-miR-96-5p, mmu-miR-182-5p
